Organism: Homo sapiens
Source: DGIdb

Targets (19):
- GABRA1 (gamma-aminobutyric acid type A receptor subunit alpha1): TdgClinicalTrial
- GABRA2 (gamma-aminobutyric acid type A receptor subunit alpha2): TdgClinicalTrial
- GABRA3 (gamma-aminobutyric acid type A receptor subunit alpha3): TdgClinicalTrial
- GABRA4 (gamma-aminobutyric acid type A receptor subunit alpha4): TdgClinicalTrial
- GABRA5 (gamma-aminobutyric acid type A receptor subunit alpha5): TdgClinicalTrial
- GABRA6 (gamma-aminobutyric acid type A receptor subunit alpha6): TdgClinicalTrial
- GABRB1 (gamma-aminobutyric acid type A receptor subunit beta1): TdgClinicalTrial
- GABRB2 (gamma-aminobutyric acid type A receptor subunit beta2): TdgClinicalTrial
- GABRB3 (gamma-aminobutyric acid type A receptor subunit beta3): TdgClinicalTrial
- GABRD (gamma-aminobutyric acid type A receptor subunit delta): TdgClinicalTrial
- GABRE (gamma-aminobutyric acid type A receptor subunit epsilon): TdgClinicalTrial
- GABRG1 (gamma-aminobutyric acid type A receptor subunit gamma1): TdgClinicalTrial
- GABRG2 (gamma-aminobutyric acid type A receptor subunit gamma2): TdgClinicalTrial
- GABRG3 (gamma-aminobutyric acid type A receptor subunit gamma3): TTD, TdgClinicalTrial
- GABRP (gamma-aminobutyric acid type A receptor subunit pi): TdgClinicalTrial
- GABRQ (gamma-aminobutyric acid type A receptor subunit theta): TdgClinicalTrial
- GABRR1 (gamma-aminobutyric acid type A receptor subunit rho1): TdgClinicalTrial
- GABRR2 (gamma-aminobutyric acid type A receptor subunit rho2): TdgClinicalTrial
- GABRR3 (gamma-aminobutyric acid type A receptor subunit rho3): TdgClinicalTrial

Compound: REMIMAZOLAM
